GO term: quinate catabolic process
Species: Aspergillus nidulans FGSC A4
Database: Gene Ontology annotations
Description: The chemical reactions and pathways resulting in the breakdown of quinate, the anion of quinic acid.
Identifier: GO:0019631
Synonyms: quinate breakdown; quinate catabolism; quinate degradation; quinic acid catabolic process; quinic acid catabolism
Parent terms: is a monocarboxylic acid catabolic process
Aspect: biological process
Evidence codes: IBA biological aspect of ancestor; IDA direct assay; IEA electronic annotation; IMP mutant phenotype

Genes annotated directly (4):
- qutA: acts upstream of or within, IMP PMID:7049157; IMP PMID:8704987
- qutB: acts upstream of or within, IDA PMID:7049157; IMP PMID:3916726; IMP PMID:7049157
- qutE: involved in, IBA; IEA | acts upstream of or within, IMP PMID:3916726
- qutR: acts upstream of or within, IMP PMID:8704987
